Organism: Macaca mulatta
Source: Gene Ontology annotations
Aspect: molecular function
Evidence codes: IEA electronic annotation; ISS sequence or structural similarity

Genes annotated directly (2):
- FMO1 (flavin containing dimethylaniline monoxygenase 1): enables, IEA
- FMO3 (flavin containing dimethylaniline monoxygenase 3): enables, IEA; ISS

GO term: trimethylamine monooxygenase activity
Catalysis of the reaction: N,N,N-trimethylamine + NADPH + H+ + O2 = N,N,N-trimethylamine N-oxide + NADP+ + H2O.
Identifier: GO:0034899
Parent terms: is a oxidoreductase activity, acting on paired donors, with incorporation or reduction of molecular oxygen, NAD(P)H as one donor, and incorporation of one atom of oxygen
